GO term: valyl-tRNA aminoacylation
Species: Candidozyma auris
Database: Gene Ontology annotations
Description: The process of coupling valine to valyl-tRNA, catalyzed by valyl-tRNA synthetase. The valyl-tRNA synthetase is a class-I synthetase. The activated amino acid is transferred to the 2'-OH group of a valine-accetping tRNA. The 2'-O-aminoacyl-tRNA will ultimately migrate to the 3' position via transesterification.
Identifier: GO:0006438
Parent terms: is a tRNA aminoacylation for protein translation
Aspect: biological process
Evidence codes: IEA electronic annotation

Genes annotated directly (1):
- CJI97_002881: acts upstream of or within, IEA
